GO term: Roundabout binding
Species: Canis lupus familiaris
Database: Gene Ontology annotations
Description: Binding to Roundabout (ROBO) receptor, a transmembrane receptor.
Identifier: GO:0048495
Parent terms: is a signaling receptor binding
Aspect: molecular function
Evidence codes: IBA biological aspect of ancestor; IEA electronic annotation

Genes annotated directly (5):
- IGFALS (insulin like growth factor binding protein acid labile subunit): enables, IBA
- MYO9B (myosin IXB): enables, IEA
- SLIT1 (slit guidance ligand 1): enables, IBA; IEA
- SLIT2 (slit guidance ligand 2): enables, IEA
- SLIT3 (slit guidance ligand 3): enables, IBA; IEA
